Set: Lymphatic Diseases
Species: Homo sapiens
Database: Enrichr library DisGeNET
Set type: genes associated with a disease
Resource: https://www.disgenet.org

Genes (38):
- POT1 (protection of telomeres 1)
- IL12RB1 (interleukin 12 receptor subunit beta 1)
- PTPN14 (protein tyrosine phosphatase non-receptor type 14)
- TERF2IP (TERF2 interacting protein)
- CCDC88A (coiled-coil and HOOK domain protein 88A)
- TERT (telomerase reverse transcriptase)
- GJC2 (gap junction protein gamma 2)
- CDKN2B (cyclin dependent kinase inhibitor 2B)
- VEGFC (vascular endothelial growth factor C)
- CDKN2D (cyclin dependent kinase inhibitor 2D)
- ACD (ACD shelterin complex subunit and telomerase recruitment factor)
- GATA2 (GATA binding protein 2)
- FOXC2 (forkhead box C2)
- EPHB4 (EPH receptor B4)
- MAP2K2 (mitogen-activated protein kinase kinase 2)
- FAT4 (FAT atypical cadherin 4)
- ZNHIT3 (zinc finger HIT-type containing 3)
- BAP1 (BRCA1 associated deubiquitinase 1)
- KIF11 (kinesin family member 11)
- CDKN2A (cyclin dependent kinase inhibitor 2A)
- CCBE1 (collagen and calcium binding EGF domains 1)
- CDK4 (cyclin dependent kinase 4)
- AQP1 (aquaporin 1 (Colton blood group))
- FLT4 (fms related receptor tyrosine kinase 4)
- TTR (transthyretin)
- ALX3 (ALX homeobox 3)
- MC1R (melanocortin 1 receptor)
- IKBKG (inhibitor of nuclear factor kappa B kinase regulatory subunit gamma)
- IL10 (interleukin 10)
- MITF (melanocyte inducing transcription factor)
- LYVE1 (lymphatic vessel endothelial hyaluronan receptor 1)
- MGMT (O-6-methylguanine-DNA methyltransferase)
- NF1 (neurofibromin 1)
- GJA1 (gap junction protein alpha 1)
- SOX18 (SRY-box transcription factor 18)
- CDC42 (cell division cycle 42)
- PIEZO1 (piezo type mechanosensitive ion channel component 1 (Er blood group))
- LGMN (legumain)
